Organism: Mus musculus
Source: miEAA, GO Annotations indirect mature

microRNAs (74):
mmu-miR-466h-5p mmu-miR-210-3p mmu-miR-709 mmu-miR-7b-5p mmu-miR-425-5p mmu-miR-122-5p mmu-miR-106b-5p mmu-miR-669f-3p mmu-miR-466c-3p mmu-miR-466a-3p mmu-miR-882 mmu-miR-297b-3p mmu-miR-466n-5p mmu-miR-5104 mmu-miR-466l-5p mmu-miR-344d-3p mmu-miR-467g mmu-miR-669p-5p mmu-let-7b-5p mmu-miR-185-5p mmu-miR-125b-5p mmu-miR-669l-5p mmu-miR-495-3p mmu-miR-466f mmu-miR-188-5p
mmu-miR-466d-5p mmu-miR-344e-3p mmu-miR-466j mmu-miR-3057-3p mmu-miR-466n-3p mmu-miR-764-5p mmu-miR-15a-5p mmu-miR-16-5p mmu-miR-3071-5p mmu-miR-669a-5p mmu-miR-1b-5p mmu-miR-2136 mmu-miR-467f mmu-miR-669f-5p mmu-miR-466d-3p mmu-miR-410-3p mmu-miR-136-5p mmu-miR-146b-5p mmu-miR-669m-5p mmu-miR-669m-3p mmu-miR-466f-3p mmu-miR-291b-3p mmu-miR-218-5p mmu-miR-466p-3p mmu-miR-3473a
mmu-miR-17-5p mmu-miR-466l-3p mmu-miR-340-5p mmu-miR-155-5p mmu-miR-466k mmu-miR-200c-3p mmu-miR-188-3p mmu-miR-200b-3p mmu-miR-9-5p mmu-miR-466m-5p mmu-miR-466b-3p mmu-miR-324-3p mmu-miR-1192 mmu-miR-1943-5p mmu-miR-124-3p mmu-miR-466e-3p mmu-miR-3065-5p mmu-miR-466i-5p mmu-miR-138-5p mmu-miR-141-3p mmu-miR-883b-5p mmu-miR-31-5p mmu-miR-20a-5p mmu-miR-1942

microRNA set: response to muscle stretch (GO:0035994)
